Organism: Danio rerio
Source: FishEnrichr library GO Biological Process GeneRIF Predicted zscore
Set type: genes predicted for the term from their co-expression with genes already linked to it

Genes (75):
cyp3a65, sod1, slc11a2, cldn15lb, rpl22, shbg, fabp6, slco1d1, uqcrb, gcgra, bmp2a, hars, vdac2, optn, apoa4b.1, agt, mthfd1b, kcng4b, rbp4, park7, gamt, hsd17b4, rps19, dio2, tars1,
slc34a2a, myo1b, tfr2, ush1c, met, aldh1l1, dio1, cct2, glrx3, fgf19, pllp, rpl36, f10, esr2b, elovl2, cav3, gapdh, igf1, apoba, tm4sf4, hamp, cat, dlst, nme2b.1, tfa,
igfbp1a, fabp1b.1, slc16a7, angptl3, rpl22l1, tm4sf5, pgk1, iars1, eepd1, ak2, eif3ha, pgrmc1, leg1.2, cdo1, ihha, foxa2, aldh7a1, cyp27b1, igfbp2a, cd36, sdc2, rtn4a, fabp2, leg1.1, rpl5a

Set: phospholipid homeostasis (GO:0055091)
